# synaptic vesicle uncoating

Organism: Bos taurus
Source: Gene Ontology annotations
Aspect: biological process
Evidence codes: EXP inferred from experiment; IBA biological aspect of ancestor; IDA direct assay

The removal of the protein coat on a synaptic vesicle following the pinching step at the end of budding from the presynaptic membrane.

Genes annotated directly (2):
- DNAJC6 (DnaJ heat shock protein family (Hsp40) member C6): involved in, IBA
- HSPA8 (heat shock protein family A (Hsp70) member 8): involved in, EXP PMID:11683998; IDA PMID:11683998

Identifier: GO:0016191
Synonyms: synaptic vesicle coat depolymerization; synaptic vesicle coat protein depolymerization
Parent terms: is a clathrin coat disassembly; part of synaptic vesicle endocytosis
